Organism: Homo sapiens
Source: miEAA, miRWalk Organs mature

microRNAs (4):
- hsa-miR-302a-3p
- hsa-miR-302b-3p
- hsa-miR-302c-3p
- hsa-miR-302d-3p

microRNA set: Induced Pluripotent Stem Cells
